Organism: Sus scrofa
Source: Gene Ontology annotations
Aspect: biological process
Evidence codes: IBA biological aspect of ancestor; IEA electronic annotation; ISS sequence or structural similarity

Genes annotated directly (2):
- CNOT3 (CCR4-NOT transcription complex subunit 3): involved in, IBA; IEA
- PTN (pleiotrophin): involved in, ISS; IEA

Genes annotated directly: involved in, IEA (4):
CNOT1 HMGA2 WDR43 CNOT2

Further genes annotated to more specific terms (9):
LOXL2, SIRT6, WNT9B, LBH, BCLAF3, MYC, PRDM14, TAF5L, TP63

GO term: regulation of stem cell population maintenance
Any process that modulates the frequency, rate or extent of stem cell population maintenance.
Identifier: GO:2000036
Parent terms: is a regulation of developmental process; is a regulation of multicellular organismal process
Regulates: regulates stem cell population maintenance
Child terms with annotated genes: negative regulation of stem cell population maintenance (2); positive regulation of stem cell population maintenance (5); regulation of somatic stem cell population maintenance (4)
